Disease: autosomal recessive non-syndromic intellectual disability
Species: Homo sapiens
Database: GenCC gene-disease validity submissions
Identifier: MONDO:0019502

Genes (54):
- CLIP1 (CAP-Gly domain containing linker protein 1): supportive (autosomal recessive, Orphanet) PMID:24569606
- WASHC4 (WASH complex subunit 4): supportive (autosomal recessive, Orphanet) PMID:21498477
- FBXO31 (F-box protein 31): supportive (autosomal recessive, Orphanet) PMID:24623383
- GEMIN5 (gem nuclear organelle associated protein 5): supportive (autosomal recessive, Orphanet) PMID:33963192
- GRIK2 (glutamate ionotropic receptor kainate type subunit 2): supportive (autosomal recessive, Orphanet) PMID:17847003
- CC2D1A (coiled-coil and C2 domain containing 1A): supportive (autosomal recessive, Orphanet) PMID:16033914
- FRRS1L (ferric chelate reductase 1 like): supportive (autosomal recessive, Orphanet) PMID:28675162
- PGAP1 (post-GPI attachment to proteins inositol deacylase 1): supportive (autosomal recessive, Orphanet) PMID:24784135
- TRAPPC9 (trafficking protein particle complex subunit 9): supportive (autosomal recessive, Orphanet) PMID:20004763 PMID:20004765
- KDM5B (lysine demethylase 5B): supportive (autosomal recessive, Orphanet) PMID:29276005
- EDC3 (enhancer of mRNA decapping 3): supportive (autosomal recessive, Orphanet) PMID:25701870
- ZC3H14 (zinc finger CCCH-type containing 14): supportive (autosomal recessive, Orphanet) PMID:21734151
- NAA20 (N-alpha-acetyltransferase 20, NatB catalytic subunit): supportive (autosomal recessive, Orphanet) PMID:34230638
- TNIK (TRAF2 and NCK interacting kinase): supportive (autosomal recessive, Orphanet) PMID:27106596
- NSUN2 (NOP2/Sun RNA methyltransferase 2): supportive (autosomal recessive, Orphanet) PMID:22541559 PMID:22541562
- MED23 (mediator complex subunit 23): supportive (autosomal recessive, Orphanet) PMID:21868677
- MED25 (mediator complex subunit 25): supportive (autosomal recessive, Orphanet) PMID:25527630
- MBOAT7 (membrane bound acylglycerophosphatidylinositol O-acyltransferase MBOAT7): supportive (autosomal recessive, Orphanet) PMID:27616480
- EZR (ezrin): supportive (autosomal recessive, Orphanet) PMID:25504542
- FERRY3 (FERRY endosomal RAB5 effector complex subunit 3): supportive (autosomal recessive, Orphanet) PMID:27311568
- NCDN (neurochondrin): supportive (autosomal recessive, Orphanet) PMID:33711248
- CRBN (cereblon): supportive (autosomal recessive, Orphanet) PMID:15557513
- TPR (translocated promoter region, nuclear basket protein): supportive (autosomal recessive, Orphanet) PMID:34494102
- NEMF (nuclear export mediator factor): supportive (autosomal recessive, Orphanet) PMID:32934225
- LINS1 (lines homolog 1): supportive (autosomal recessive, Orphanet) PMID:23773660
- PRSS12 (serine protease 12): supportive (autosomal recessive, Orphanet) PMID:12459588
- ABCA2 (ATP binding cassette subfamily A member 2): supportive (autosomal recessive, Orphanet) PMID:29302074
- B3GALNT2 (beta-1,3-N-acetylgalactosaminyltransferase 2): supportive (autosomal recessive, Orphanet) PMID:29273094
- CHKA (choline kinase alpha): supportive (autosomal recessive, Orphanet) PMID:35202461
- GRM7 (glutamate metabotropic receptor 7): supportive (autosomal recessive, Orphanet) PMID:27435318
- AIMP1 (aminoacyl tRNA synthetase complex interacting multifunctional protein 1): supportive (autosomal recessive, Orphanet) PMID:26173967
- SARS1 (seryl-tRNA synthetase 1): supportive (autosomal recessive, Orphanet) PMID:28236339
- FMN2 (formin 2): supportive (autosomal recessive, Orphanet) PMID:25480035
- IQSEC1 (IQ motif and Sec7 domain ArfGEF 1): supportive (autosomal recessive, Orphanet) PMID:31607425
- LMAN2L (lectin, mannose binding 2 like): supportive (autosomal recessive, Orphanet) PMID:26566883
- RSRC1 (arginine and serine rich coiled-coil 1): supportive (autosomal recessive, Orphanet) PMID:28640246 PMID:29522154
- GRIN1 (glutamate ionotropic receptor NMDA type subunit 1): supportive (autosomal recessive, Orphanet) PMID:28051072
- UBE4A (ubiquitination factor E4A): supportive (autosomal recessive, Orphanet) PMID:33420346
- TUSC3 (tumor suppressor candidate 3): supportive (autosomal recessive, Orphanet) PMID:21739581
- IMPA1 (inositol monophosphatase 1): supportive (autosomal recessive, Orphanet) PMID:26416544
- EEF1B2 (eukaryotic translation elongation factor 1 beta 2): supportive (autosomal recessive, Orphanet) PMID:35015920
- TECR (trans-2,3-enoyl-CoA reductase): supportive (autosomal recessive, Orphanet) PMID:21212097
- METTL23 (methyltransferase 23, arginine): supportive (autosomal recessive, Orphanet) PMID:24626631
- CRADD (CARD and death domain containing adaptor protein): supportive (autosomal recessive, Orphanet) PMID:22279524
- PIGC (phosphatidylinositol glycan anchor biosynthesis class C): supportive (autosomal recessive, Orphanet) PMID:27694521
- GRIA1 (glutamate ionotropic receptor AMPA type subunit 1): supportive (autosomal recessive, Orphanet) PMID:35675825
- SLC45A1 (solute carrier family 45 member 1): supportive (autosomal recessive, Orphanet) PMID:28434495
- HNMT (histamine N-methyltransferase): supportive (autosomal recessive, Orphanet) PMID:26206890
- MAN1B1 (mannosidase alpha class 1B member 1): supportive (autosomal recessive, Orphanet) PMID:21763484
- TTC5 (tetratricopeptide repeat domain 5): supportive (autosomal recessive, Orphanet) PMID:32439809
- ALKBH8 (alkB homolog 8, tRNA methyltransferase): supportive (autosomal recessive, Orphanet) PMID:31079898
- CEP104 (centrosomal protein 104): supportive (autosomal recessive, Orphanet) PMID:35359234
- NDST1 (N-deacetylase and N-sulfotransferase 1): supportive (autosomal recessive, Orphanet) PMID:25125150
- DCPS (decapping enzyme, scavenger): supportive (autosomal recessive, Orphanet) PMID:25701870
